Organism: Homo sapiens
Source: DSigDB
Evidence: kinase inhibitor profiling, MRC panel

Targets (4):
- MINK1 (misshapen like kinase 1): 15.0% of control activity at 10.00uM
- YES1 (YES proto-oncogene 1, Src family tyrosine kinase): 13.0% of control activity at 10.00uM
- FLT1 (fms related receptor tyrosine kinase 1): 10.0% of control activity at 10.00uM
- RIPK2 (receptor interacting serine/threonine kinase 2): 7.0% of control activity at 10.00uM

Compound: PLX 4720 (Raf Kinase Inhibitor V)
